# MP_DECREASED_HEMOGLOBIN_CONTENT

Organism: Mus musculus
Source: MSigDB 2026.2.Mm, Mammalian Phenotype Ontology

decrease in the total hemoglobin content in the circulating blood

Members (287):
Itch, Fech, Asns, Lama4, Ric1, Col4a2, Asxl1, Slc11a2, Wdr59, Npepps, Slc4a1, Gabarapl2, Ubr7, Trf, Podxl, Crabp2, Dynlt4, Ppp1r15a, Tmem97, Hmox1, Peds1, C9orf72, Mgme1, Zfp950, Tfrc,
Erfe, Deup1, Rpl5, Kat14, Il10rb, Cp, Miga2, Polg, Usp54, Atp8b1, Ap4e1, Ppp1r15b, Zc3h12a, Mpl, Dph6, Tfeb, Zfp13, Hsd17b1, Pbx4, Exoc6, Ddost, Nemp1, Lats1, Rpa1, Zfp689,
Aldh3a2, Dhx40, Magix, Col4a3, Ehf, Msn, Slc7a1, Pgc, Pacsin2, Plekhm2, Emcn, Morc3, Spta1, Il10, Dnm2, Sgpl1, Il12rb1, Rnf24, Kitl, Wdr47, Pdgfb, Kit, Slfn14, Tal1, Sptb,
Zfp36l2, Ndufs7, Gba1, Mysm1, Ciapin1, Lsm14a, Prdx2, Epb42, Hoxb4, Retreg3, Nsun5, Smap1, Heph, Snai2, Steap3, Slc20a1, Arhgef4, Tmcc2, Dock10, Sf3b1, Fkbp10, Abcg8, Lca5l, Sytl1, Dpy19l3,
Camsap3, Prpf40a, Spp1, Fdx2, Actr8, Myl12b, Ovol1, Kmt2a, Elmod1, Cog6, Ctsa, Eif2b3, Tex261, Il2ra, Slco5a1, Slc6a2, Sin3b, Klhl18, Lmo2, Cdk12, Ank1, Rhbdf1, Ostm1, Thap11, Klhl3,
Trip13, Hba-a1, Tiparp, Adgrf5, Mir146, Rhbdl2, Gnl1, Tmprss6, Naaa, Gigyf2, Ptch2, Rhpn1, Duoxa2, Add2, Rasa3, C2cd4b, Ireb2, Irgm1, Thrb, Nherf2, Bola2, Piezo1, Atp11c, Nipal2, Nmnat3,
Hcfc1, Skida1, Prkag1, Cd47, Trank1, Zc3h11a, Gimap5, Ikzf1, Mettl16, Dusp3, Adora2a, B4galt1, Itgb3, Abcc2, Slc38a10, Rln3, Dbnl, Hk1, Nfe2l2, Adig, Arhgap21, Col4a1, Stard13, Bcl2l15, Thra,
Gna11, Chordc1, Epas1, Commd9, Kcnn4, Ercc2, Nfe2, Adipor1, Ldha, Atp6v1b2, C3, Pus1, Slc29a3, Ggct, Rhd, Mcm3, Lyn, Zfp574, Synpo2, Chd2, Disc1, Mir451a, Dusp16, Comt, Snrnp40,
Gpr146, Rreb1, Atp4a, BC049715, Pklr, Arid3a, Clec1b, Mettl5, Rrm2b, Col4a5, Snx27, Dkc1, Fancd2, Mir144, Mocos, Fbxo7, Gpr22, Zc3h13, Prdx1, Eml2, Tmem256, Cfh, Kctd1, Atp5mk, Fbxo11,
Mtus1, Mpv17, Syn3, Ogdh, Hprt1, Kcnj11, Gt(ROSA)26Sor, Man2a1, Med10, Slc6a6, Naxe, Gpr142, Cdc42, Il1a, Trem6l, Abcb4, 4931422A03Rik, Spo11, Lgmn, Aldh9a1, Esd, Gapdh, Ndufv1, Rnf168, Osm,
Klf1, Foxp3, Bhmt, Irag1, Gmds, Tent5c, Chd7, Picalm, Mrps18c, Cd59b, Tspo2, Slc40a1, Rbm38, Hyal2, Pik3c2a, Kcne2, Myo1e, Kmt2e, Golga5, Tnip1, Fgfrl1, Txlna, Tmod2, Ttc7, Agtr1a,
Sod1, Lpin2, Prkab1, Klf3, Tpi1, Hddc2, Larp4b, Golga3, Tlr4, Cibar1, Rnf10, Slc4a4

Exact source: MP:0002874
